# Leber congenital amaurosis 12

Organism: Mus musculus
Source: Alliance of Genome Resources disease annotations
Evidence codes: IEA electronic annotation; TAS traceable author statement

A Leber congenital amaurosis that has material basis in mutation in the RD3 gene on chromosome 1q32.

Associated genes (1):
- Rd3 (retinal degeneration 3): implicated, TAS (Rd3<rd3>) PMID:23687432 | implicated via orthology, IEA based on RD3 (Hsa)

Identifier: DOID:0110080
Synonyms: LCA12; RD3-RELATED CONDITION; Rod-cone dysplasia 2
Parent terms: is a autosomal recessive disease; is a Leber congenital amaurosis
